Organism: Homo sapiens
Source: DGIdb

Targets (4):
- S1PR1 (sphingosine-1-phosphate receptor 1): agonist; ChEMBL, GuideToPharmacology, TTD, TdgClinicalTrial
- S1PR4 (sphingosine-1-phosphate receptor 4): agonist; GuideToPharmacology
- S1PR3 (sphingosine-1-phosphate receptor 3): agonist; GuideToPharmacology
- S1PR5 (sphingosine-1-phosphate receptor 5): agonist; GuideToPharmacology

Compound: PONESIMOD
